Organism: Gallus gallus
Source: miEAA, miRBase Cluster precursor

microRNAs (2):
- gga-mir-6608-1
- gga-mir-6608-2

microRNA set: chr1 65891957 65895276
